Organism: Rattus norvegicus
Source: Gene Ontology annotations
Aspect: molecular function
Evidence codes: ISO sequence orthology; ISS sequence or structural similarity

Genes annotated directly (2):
- Mindy2 (MINDY lysine 48 deubiquitinase 2): enables, ISO
- Ubxn1 (UBX domain protein 1): enables, ISS; ISO

GO term: K6-linked polyubiquitin modification-dependent protein binding
Binding to a protein upon poly-ubiquitination formed by linkages between lysine residues at position 6 in the target protein.
Identifier: GO:0071796
Parent terms: is a polyubiquitin modification-dependent protein binding
